Organism: Rattus norvegicus
Source: Gene Ontology annotations
Aspect: molecular function
Evidence codes: ISO sequence orthology

Genes annotated directly (1):
- Clec7a (C-type lectin domain containing 7A): enables, ISO

GO term: (1->3)-beta-D-glucan immune receptor activity
Combining with (1->3)-beta-D-glucans to initiate an innate immune response.
Identifier: GO:0001874
Synonyms: (1,3)-beta-D-glucan receptor activity; 1,3-beta-D-glucan receptor activity; beta-1,3-D-glucan receptor activity
Parent terms: is a polysaccharide immune receptor activity
